# PMC7089929 F4

Organism: Homo sapiens
Source: Enrichr library PFOCR Pathways 2023
Set type: genes read from a pathway figure of a published paper
Resource: https://pfocr.wikipathways.org/

Genes (12):
- PLK1 (polo like kinase 1)
- SKP2 (S-phase kinase associated protein 2)
- CDK2 (cyclin dependent kinase 2)
- DBF4 (DBF4-CDC7 kinase regulatory subunit)
- CDK7 (cyclin dependent kinase 7)
- BUB1 (BUB1 mitotic checkpoint serine/threonine kinase)
- MAK (male germ cell associated kinase)
- RAD21 (RAD21 cohesin complex component)
- F12 (coagulation factor XII)
- MYT1 (myelin transcription factor 1)
- BUB3 (BUB3 mitotic checkpoint protein)
- PCNA (proliferating cell nuclear antigen)

Study: PMC7089929
